Factor: CG12104 (uncharacterized protein)
Species: Drosophila melanogaster
Database: GTRD 18.06
Method: at least one ChIP-seq meta-cluster of the factor in the promoter, -1000 to +100 bp from the transcription start site

Bound genes (36):
Setd3, CG32115, E(z), moody, Ugalt, lncRNA:CR31840, Ldh, CG4586, goe, cpo, Dic1, CG1907, Elp6, Alg3, Cnep1r2, jp, Tsp5D, pigs, Sk2, ph-p, Reck, msi, eIF2Bbeta, Tob, CG1602,
dnc, org-1, Syx4, Regnase-1, CG31431, CG12194, tank, asRNA:CR44512, CG31174, lncRNA:CR31044, PIG-G
